# regulation of oocyte maturation (GO:1900193)

Organism: Caenorhabditis elegans
Source: WormEnrichr library GO Biological Process AutoRIF Predicted zscore
Set type: genes predicted for the term from their co-expression with genes already linked to it

Genes (200):
F26G1.1, kin-4, ooc-3, F56C9.6, fsn-1, ZK616.5, cye-1, szy-4, ZK973.1, mex-5, samp-1, usp28, nos-1, puf-6, cec-10, T11G6.5, mex-6, gon-14, T01C3.3, memi-1, T13F2.6, gls-1, pold-1, neg-1, memi-2,
K12D12.5, ima-1, xnd-1, gln-5, gla-3, ima-2, fbxa-170, nasp-2, tdc-1, ced-3, syp-5, daz-1, cyb-2.2, zif-1, ubxn-6, D1044.6, F56C9.3, egg-1, snpc-1.2, cdc-48.1, pos-1, pup-2, F41G3.6, Y43E12A.3, H31G24.3,
F55A12.5, rde-3, mre-11, rmh-1, deps-1, puf-7, mes-1, F55A11.7, acs-13, B0261.7, cgh-1, T05F1.2, rev-3, trcs-1, pgm-3, F48A11.4, C08F8.3, F02E8.4, F19B10.5, cpg-1, ari-1.4, orc-1, picc-1, gldi-5, C42C1.8,
cpna-3, pie-1, nemp-1, ufd-3, spn-4, rga-3, tbp-1, C04B4.2, skr-17, ptr-2, wee-1.3, plk-1, T12C9.7, F45F2.10, cpb-3, zyg-11, meg-2, sumv-1, inx-14, F18A1.7, daf-18, dnj-5, Y18D10A.11, sup-17, tbx-36,
mip-1, mex-1, F31F6.2, tbc-2, R119.1, C50B6.3, uba-1, T22D1.5, W03C9.2, gpd-1, zipt-7.1, mina-1, F52B5.2, C27C12.3, meg-3, W05F2.3, C01F1.6, pgap-1, trcs-2, T24D1.3, gyg-2, rskn-1, egg-6, H04D03.2, sqv-5,
cbd-1, chs-1, C50E3.5, F07H5.10, air-1, puf-11, gpd-4, fem-3, rcor-1, num-1, F23D12.2, egg-3, gex-5, hpo-40, rpt-1, atx-3, hrde-1, meg-1, abi-1, sqv-7, ntl-2.2, marc-3, ifet-1, puf-3, oma-2,
glp-1, larp-5, sun-1, egg-2, aka-1, cey-3, apx-1, mrp-4, hop-1, puf-5, npp-9, cdc-25.1, inx-22, rad-54.L, F46B6.5, tcab-1, wdr-4, klc-1, cyb-2.1, gfat-2, C16C8.12, lotr-1, K09E3.7, dgtr-1, wago-1,
hxk-1, C27D9.1, rme-2, meg-4, har-2, W06B4.1, R04D3.3, eif-2A, F31F6.1, mip-2, gras-1, wdr-5.3, oops-1, rnp-8, era-1, ent-5, usip-1, npp-14, nefr-1, R02F2.4, memi-3, gld-3, sel-5, zwl-1, cey-2
